Organism: Danio rerio
Source: Alliance of Genome Resources disease annotations
Evidence codes: IEA electronic annotation

Associated genes (6):
- il1b (interleukin 1, beta): implicated via orthology, IEA based on IL1B (Hsa)
- mhc2dgb (major histocompatibility complex class II DGB gene): implicated via orthology, IEA based on HLA-DQB1 (Hsa)
- mhc2d8.45b1 (major histocompatibility complex class II d8.45b1): implicated via orthology, IEA based on HLA-DQB1 (Hsa)
- mhc2dbb (major histocompatibility complex class II DBB gene): implicated via orthology, IEA based on HLA-DQB1 (Hsa)
- mhc2dab (major histocompatibility complex class II DAB gene): implicated via orthology, IEA based on HLA-DQB1 (Hsa)
- mhc2dcb (major histocompatibility complex class II DCB gene): implicated via orthology, IEA based on HLA-DQB1 (Hsa)

Further genes annotated to more specific terms (81):
abcb4, abcc2, ace, ap3b1a, ap3b1b, c5, c5ar1, ccl38.1, ccl38.6, clpb, copz1, csf3a, csf3b, csf3r, cxcr2, cxcr4a, cxcr4b, cyp2y3, cyp3a65, cyp3c1, cyp3c3, cyp3c4, dbf4, dpyda, dpydb,
ercc1, ercc2, ercc6, g6pc3, gata1a, gata1b, gfi1aa, gfi1ab, gstp1.1, gstp1.2, gstt1a, gstt1b, hax1, hbl1, hbl2, hbl4, hyou1, itpa, jagn1a, jagn1b, mbl2, mdm2, mki67, nudt15, pold1,
ptafr, sec61a1a, sec61a1b, si:zfos-411a11.2, slco1d1, slco1e1, slco1f1, slco1f2, sod2, srp54, srp68, stat2, stat3, tert, tnfa, tnfb, tp53, ugt1a4, ugt1a5, ugt1a7, ugt1b1, ugt1b2, ugt1b3, ugt1b4, ugt1b5,
ugt1b7, usb1, vps45, wasa, wasb, wdr1

Disease: agranulocytosis
A leukopenia that is characterized by a severe lack of of granulocytes with a drop in granulocyte concentration below 200 cells/mm³ of blood.
Identifier: DOID:12987
Synonyms: agranulocytoses; granulocytopenia; granulocytopenic disorder; granulopenia
Parent terms: is a leukopenia
Child terms with annotated genes: immunodeficiency 59 (1); neutropenia (85)
